Organism: Rattus norvegicus
Source: Gene Ontology annotations
Aspect: biological process
Evidence codes: IEA electronic annotation; IMP mutant phenotype; ISO sequence orthology; ISS sequence or structural similarity

Genes annotated directly (14):
- Nes (nestin): involved in, IMP PMID:20510364
- Gnai2 (G protein subunit alpha i2): involved in, IMP PMID:15272018
- Sbno1 (strawberry notch homolog 1): involved in, ISS; ISO
- Fzd9 (frizzled class receptor 9): involved in, ISS; ISO
- Nap1l1 (nucleosome assembly protein 1-like 1): involved in, ISS; ISO
- Nrg1 (neuregulin 1): involved in, IMP PMID:16859650
- Src (SRC proto-oncogene, non-receptor tyrosine kinase): involved in, IMP PMID:32184165
- Ngfr (nerve growth factor receptor): involved in, IMP PMID:23940017
- Smo (smoothened, frizzled class receptor): involved in, IMP PMID:23696546; IEA
- Optn (optineurin): involved in, IMP PMID:22194658
- Grm5 (glutamate metabotropic receptor 5): involved in, IMP PMID:22034224
- Flna (filamin A): involved in, IMP PMID:22076441
- Erbb2 (erb-b2 receptor tyrosine kinase 2): involved in, IMP PMID:16859650
- Mdk (midkine): involved in, ISS; IEA; ISO

Genes annotated directly: involved in, IEA; ISO (4):
- Disp3 (dispatched RND transporter family member 3)
- Nr2e1 (nuclear receptor subfamily 2, group E, member 1)
- Prox1 (prospero homeobox 1)
- Tox (thymocyte selection-associated high mobility group box)

Genes annotated directly: acts upstream of or within, ISO (10):
Cdon, Gng5, Setd1a, Wnt3a, Ascl1, Adgrg1, Ell3, Rsu1, Cip2a, Gak

Genes annotated directly: involved in, ISO (7):
- Ctnnb1 (catenin beta 1)
- Dll4 (delta like canonical Notch ligand 4)
- Hdac5 (histone deacetylase 5)
- Insm1 (INSM transcriptional repressor 1)
- Kdm1a (lysine demethylase 1A)
- Lhx2 (LIM homeobox 2)
- Rassf10 (Ras association domain family member 10)

Further genes annotated to more specific terms (34):
- Igf1 (insulin-like growth factor 1)
- Egf (epidermal growth factor)
- Lyn (LYN proto-oncogene, Src family tyrosine kinase)
- Pax6 (paired box 6)
- Sox2 (SRY-box transcription factor 2)
- Fgf2 (fibroblast growth factor 2)
- Notch1 (notch receptor 1)
- Fzd3 (frizzled class receptor 3)
- Tf (transferrin)
- Disc1 (DISC1 scaffold protein)
- Zfp335 (zinc finger protein 335)
- Cx3cl1 (C-X3-C motif chemokine ligand 1)
- Foxg1 (forkhead box G1)
- Gli3 (GLI family zinc finger 3)
- Vegfc (vascular endothelial growth factor C)
- Aspm (assembly factor for spindle microtubules)
- Dct (dopachrome tautomerase)
- Sox10 (SRY-box transcription factor 10)
- Lrp2 (LDL receptor related protein 2)
- Pitx3 (paired-like homeodomain 3)
- Dmrta2 (DMRT-like family A2)
- Bex1 (brain expressed X-linked 1)
- Mapk8 (mitogen-activated protein kinase 8)
- Smarcd3 (SWI/SNF related BAF chromatin remodeling complex subunit D3)
- Nog (noggin)
- Cx3cr1 (C-X3-C motif chemokine receptor 1)
- Gpr37l1 (G protein-coupled receptor 37-like 1)
- Vegfa (vascular endothelial growth factor A)
- Drd2 (dopamine receptor D2)
- Gjc2 (gap junction protein, gamma 2)
- Hif1a (hypoxia inducible factor 1 subunit alpha)
- Otp (orthopedia homeobox)
- Shh (sonic hedgehog signaling molecule)
- Wdr62 (WD repeat domain 62)

GO term: positive regulation of neural precursor cell proliferation
Any process that activates or increases the frequency, rate or extent of neural precursor cell proliferation.
Identifier: GO:2000179
Parent terms: is a positive regulation of cell population proliferation; is a regulation of neural precursor cell proliferation
Regulates: positively regulates neural precursor cell proliferation
Child terms with annotated genes: positive regulation of neuroblast proliferation (27); positive regulation of cerebellar granule cell precursor proliferation (5); positive regulation of oligodendrocyte progenitor proliferation (6); positive regulation of cell proliferation in midbrain (1)
